establishment of left/right asymmetry
Gallus gallus, Gene Ontology annotations

The initial formation of the type asymmetry in an organism's body plan or part of an organism with respect to the left and right halves.

Identifier: GO:0061966
Parent terms: is a determination of left/right symmetry
Aspect: biological process
Evidence codes: IEA electronic annotation

Genes annotated directly (3):
- ENKUR (enkurin, TRPC channel interacting protein): involved in, IEA
- CFAP45 (cilia and flagella associated protein 45): involved in, IEA
- PIERCE1 (piercer of microtubule wall 1): involved in, IEA
